# cardiac neural crest cell development involved in heart development

Organism: Homo sapiens
Source: miEAA, miRPathDB GO Biological process mature

microRNAs (8):
hsa-miR-1-3p, hsa-miR-199b-5p, hsa-miR-214-3p, hsa-miR-34a-5p, hsa-miR-494-3p, hsa-miR-5003-5p, hsa-miR-550a-3p, hsa-miR-9-3p
